Factor: CREB5 (cAMP responsive element binding protein 5)
Organism: Homo sapiens
Source: GTRD 20.06 (part 1 of 2)
Method: at least one ChIP-seq meta-cluster of the factor in the promoter, -1000 to +100 bp from the transcription start site

Bound genes (3695):
A1CF, A2M-AS1, AAK1, AAR2, AASDH, AASDHPPT, ABCA15P, ABCB4, ABCB5, ABCB8, ABCB9, ABCC4, ABCC5-AS1, ABCC8, ABCD3, ABCD4, ABCE1, ABCG1, ABHD11, ABHD12, ABHD17C, ABHD4, ABITRAM, ABL1, ABLIM1,
ABRACL, AC000123.1, AC004053.1, AC004471.1, AC004477.3, AC004672.2, AC004870.4, AC004908.2, AC005154.4, AC005162.2, AC005280.1, AC005520.5, AC005549.1, AC005920.1, AC005921.2, AC005972.1, AC005972.3, AC006159.2, AC007491.1, AC007655.1, AC008083.3, AC008438.2, AC008522.1, AC008572.1, AC008703.1,
AC008764.5, AC008764.6, AC009088.3, AC009133.4, AC009229.2, AC009237.15, AC009511.2, AC009522.1, AC009902.3, AC010325.2, AC010327.5, AC010451.3, AC011731.1, AC012038.1, AC012306.2, AC012307.1, AC012442.2, AC012588.1, AC013724.1, AC015468.3, AC015712.7, AC015726.1, AC015795.1, AC015819.2, AC016738.1,
AC018653.3, AC018690.1, AC019197.1, AC020743.1, AC020891.1, AC021016.3, AC022364.1, AC022509.4, AC022634.2, AC022726.1, AC023310.4, AC025271.3, AC025437.5, AC026316.2, AC026461.3, AC026462.4, AC026495.1, AC027018.1, AC027237.4, AC027801.1, AC036214.2, AC048344.4, AC048383.1, AC067747.1, AC068295.1,
AC068987.1, AC072062.1, AC074194.1, AC074286.1, AC078880.1, AC079305.1, AC079328.2, AC079414.3, AC080013.3, AC080013.5, AC083801.2, AC083843.2, AC084809.1, AC084871.1, AC087239.1, AC087620.1, AC090409.1, AC090607.5, AC090679.2, AC092567.1, AC092675.1, AC092687.2, AC092944.1, AC092953.2, AC093277.1,
AC093496.1, AC093620.1, AC093627.7, AC093857.1, AC093904.1, AC095057.2, AC096588.1, AC096920.1, AC097451.1, AC100835.1, AC100872.2, AC103591.3, AC104653.2, AC104777.1, AC104984.5, AC105046.1, AC105105.4, AC106037.3, AC106791.2, AC107241.1, AC108482.1, AC108751.4, AC112495.1, AC114488.3, AC116025.2,
AC117462.1, AC119427.1, AC124067.4, AC124276.1, AC125494.1, AC125603.1, AC127522.1, AC131934.1, AC135050.5, AC135507.1, AC137630.3, AC137834.2, AC144450.1, AC243773.2, AC243960.3, AC243965.2, AC245014.3, ACAA1, ACACA, ACAD8, ACAD9, ACADVL, ACAP2, ACAP3, ACCS,
ACD, ACIN1, ACOT7, ACOX2, ACOX3, ACP2, ACSF3, ACTG1P25, ACTN4, ACTR1B, ACTR3C, ACVR1, ADAM11, ADAM15, ADAM2, ADAM22, ADAM9, ADAMTS1, ADAMTS18, ADAMTS6, ADAMTS7P4, ADAP2, ADARB1, ADAT1, ADAT2,
ADAT3, ADD3, ADGRF3, ADGRG6, ADGRL1, ADGRL2, ADIPOQ, ADNP, ADNP2, ADRA1A, ADSS2, AEBP2, AF111167.1, AF131215.7, AFAP1, AGAP3, AGBL4, AGFG1, AGK, AGK-DT, AGR2, AGT, AGTR1, AHCY, AHCYL1,
AHI1, AHI1-DT, AHSA1, AIG1, AJUBA, AK2, AKAP1, AKAP1-DT, AKAP12, AKAP13, AKAP2, AKIRIN1, AKR1A1, AKR1B15, AKT1, AKT2, AL020996.1, AL020997.2, AL021026.1, AL021578.1, AL022318.1, AL031274.1, AL031280.1, AL031429.2, AL033384.1,
AL034374.1, AL035416.1, AL049775.3, AL049794.2, AL049869.2, AL078645.1, AL121759.2, AL121768.1, AL121790.2, AL121944.1, AL122010.1, AL133260.2, AL133304.1, AL133410.1, AL135786.2, AL135878.1, AL136115.1, AL138478.1, AL138760.1, AL139099.4, AL139246.4, AL139254.1, AL139412.1, AL157392.3, AL157937.1,
AL161716.1, AL161729.2, AL161757.2, AL161937.1, AL162151.1, AL162511.1, AL162726.1, AL163953.1, AL353708.3, AL353803.4, AL355075.4, AL355076.2, AL355303.1, AL355472.3, AL355490.2, AL357033.3, AL357552.2, AL358472.4, AL359706.1, AL360012.1, AL360268.2, AL365203.2, AL365436.2, AL391704.1, AL445309.1,
AL451069.2, AL512310.2, AL589990.1, AL590723.1, AL592430.2, AL627171.1, AL691482.3, AL731533.1, AL731577.2, AL731684.1, ALAS1, ALB, ALDH1A2, ALDH1A3, ALDH3B2, ALG10, ALG10B, ALKBH2, ALOXE3, ALPK1, ALS2, AMBRA1, AMMECR1L, AMPD3, AMTN,
ANAPC10, ANAPC2, ANGPTL3, ANK1, ANK3, ANKFY1, ANKH, ANKRD13C, ANKRD13C-DT, ANKRD17, ANKRD22, ANKRD26P4, ANKRD28, ANKRD37, ANKRD40, ANKRD44, ANKRD55-AS1, ANKUB1, ANO1, ANP32A, ANTXR2, ANXA10, AOPEP, AP000477.1, AP000640.1,
AP000769.2, AP000781.1, AP001033.2, AP001160.3, AP001178.3, AP001652.1, AP001972.4, AP002478.2, AP002892.2, AP002893.1, AP003501.1, AP005131.2, AP005432.1, AP1B1, AP1G1, AP2B1, AP4B1, AP4M1, AP5M1, APBA3, APBB2, APBB3, APC, APEX1, API5,
APLF, APOF, APOLD1, APPBP2, APTX, AQP4, AQR, ARAP2, ARB2A, ARFIP2, ARFRP1, ARG1, ARG2, ARHGAP26, ARHGAP32, ARHGAP45, ARHGEF26, ARHGEF26-AS1, ARHGEF37, ARHGEF38, ARHGEF7, ARID1A, ARID1B, ARID2, ARID4A,
ARIH1, ARK2N, ARL14EP, ARL14EPP1, ARL4A, ARLN, ARLNC1, ARMC1, ARMCX3, ARMH1, ARMH4, ARNT, ARPC2, ARPC3, ARPC5L, ARRDC1, ARV1, ASAH1, ASB5, ASCC2, ASIC2, ASPH, ASPHD1, ASS1, ASTL,
ATAD2B, ATAD3A, ATF3, ATF6, ATF6-DT, ATG10, ATG5, ATOSA, ATP10A, ATP10D, ATP11C, ATP13A1, ATP13A3, ATP13A4, ATP1A1, ATP2A2, ATP2B1, ATP5MC2, ATP5ME, ATP6V0A1, ATP6V0D1, ATP6V1E2, ATP6V1G1, ATP8A1, ATP8A2P2,
ATP8B1, ATP8B4, ATP9B, ATRX, ATXN7L1, AURKAIP1, AVPI1, AZIN1, B2M, B3GALNT2, B3GAT3, B4GALT3, B4GALT7, BACC1, BACH2, BAIAP2, BANF1, BANK1, BANP, BATF, BAZ2B, BCAR3, BCAS2, BCAS3, BCL10,
BCL2L13, BCL2L14, BCL6, BCL7C, BCO1, BCR, BCRP2, BCRP8, BDKRB1, BDKRB2, BDP1, BEND5, BEST1, BFSP1, BGLT3, BHLHE40, BHLHE40-AS1, BHMT2, BICD1-AS1, BICD2, BIN3, BIRC2, BLNK, BLOC1S6, BMERB1,
BMF, BMPR1B, BMX, BNIP1, BNIP2, BOD1L1, BOLA2P3, BORCS8, BRAF, BRCA1, BRCA2, BRD2, BRINP3, BRINP3-DT, BRSK2, BSDC1, BTAF1, BTF3L4, BTG1, BTG2, BTG2-DT, BTG3-AS1, BUB1B, BUD31, BYSL,
BZW1, BZW2, C11orf24, C11orf65, C11orf68, C12orf57, C12orf75, C13orf46, C15orf61, C17orf67, C19orf73, C19orf81, C1orf116, C1orf21, C1orf74, C1QTNF6, C2CD3, C2orf72, C2orf92, C3orf38, C4orf33, C4orf46, C4orf51, C5orf15, C5orf46,
C8G, C9orf152, C9orf72, CA1, CA12, CAB39, CABLES1, CACNG2, CACYBP, CALD1, CALM1, CALM2, CAMK2N2, CAMKK1, CANX, CAP1P1, CAPN13, CAPS2, CAPZA1, CARD10, CARD14, CASC3, CASK, CASQ1, CASZ1,
CAVIN2, CBFA2T2, CBFB, CBLB, CBLN2, CBR3, CBR3-AS1, CBX4, CBX6, CBX8, CCAR2, CCDC107, CCDC124, CCDC146, CCDC15, CCDC159, CCDC171, CCDC180, CCDC183, CCDC192, CCDC198, CCDC47, CCDC59, CCDC78, CCDC82,
CCDC85C, CCDC86, CCDC88C, CCDC91, CCDC93, CCNB1IP1, CCNI, CCNL1, CCSER2, CCT6B, CCT6P1, CCZ1B, CD24, CD2AP, CD46, CD55, CD81-AS1, CDADC1, CDC23, CDC34, CDC40, CDC42EP4, CDC42SE1, CDC5L, CDC73,
CDH18, CDH26, CDIP1, CDIPT, CDIPTOSP, CDK12, CDK14, CDK19, CDK5RAP1, CDKL1, CDKL3, CDKN1B, CDKN2C, CDS1, CEBPB-AS1, CEBPG, CELF6, CENPE, CENPN, CENPW, CEP112, CEP120, CEP152, CEP192, CEP250,
CEP76, CEP95, CERS6, CETN3, CFAP251, CFAP43, CFAP45, CFAP52, CFAP68, CFAP69, CFAP90, CFAP96, CFDP1, CFHR5, CFLAR-AS1, CGGBP1, CGNL1, CGRRF1, CHAC1, CHD1L, CHD2, CHD3, CHD7, CHERP, CHKA,
CHMP2A, CHMP3, CHN1, CHP1, CHPF, CHPT1, CHRM1-AS1, CHRM3, CHRM3-AS2, CHTF18, CHTOP, CIAO1, CIAO3, CIBAR1-DT, CIC, CIDECP1, CIRBP, CITED2, CKAP5, CLASP1, CLASP2, CLCN3, CLDN10, CLDN4, CLDN6,
CLDN7, CLDN8, CLEC2A, CLGN, CLIC4, CLIP1, CLIP4, CLK3, CLMP, CLN8, CLN8-AS1, CLNK, CLSTN2, CLSTN3, CLTB, CLVS1, CLYBL, CMC2, CMPK2, CMTM7, CMTR1, CMTR2, CNBD2, CNDP2, CNGA1,
CNIH3, CNKSR3, CNNM4, CNOT12, CNTD1, CNTROB, COBLL1, COG1, COG5, COL11A1, COL16A1, COL18A1, COLCA1, COLGALT1, COMMD1, COMMD2, COMMD9, COMT, COPS2, COPS8, COPS8-DT, COQ2, CORO2A, COX18, COX4I1,
COX6C, COX7A2L, COX7B, CPNE4, CPSF6, CRACDL, CRADD, CRAT, CREB3, CREB5, CREBL2, CREBZF, CREM, CRISP3, CRTAM, CRY2, CRYZ, CS, CSAD, CSGALNACT1, CSGALNACT1-AS1, CSNK1A1, CSNK1D, CSNK1E, CSNK1G2,
CSRNP3, CSRP1, CSRP1-AS1, CSTF3, CSTF3-DT, CTBP1-AS, CTC1, CTDNEP1, CTDSP1, CTDSPL2, CTNNA1, CTNNA3, CTNNAL1, CTNNB1, CTNNBIP1, CTNND1, CTPS1, CTSB, CTSH, CUBN, CUL3, CUZD1, CWC15, CWC25, CWC27,
CXCL12, CXCL2, CXCL8, CYB561, CYB5B, CYB5D2, CYCS, CYP3A43, CYP4B1, CYP4F8, CYP7A1, CYREN, CYRIB, DAAM1, DAB1, DAGLB, DALRD3, DAPK2, DAXX, DBT, DCAF6, DCLRE1B, DCP1A, DCPH1, DCTN2,
DCTN6-DT, DCUN1D5, DDAH2, DDIT3, DDO, DDX1, DDX10, DDX11, DDX18, DDX19A, DDX19A-DT, DDX39A, DDX41, DDX42, DDX46, DDX47, DDX5, DDX51, DDX52, DDX59, DDX5P1, DEDD, DEFB132, DENND1B, DENND2A,
DENND2C, DENND3, DENND3-AS1, DENND5A, DEPDC4, DERA, DGUOK, DHCR7, DHCR7-DT, DHDDS, DHRS12, DHRS13, DHX29, DHX30, DIABLO, DIAPH1, DIAPH3, DICER1, DIPK1A, DISC1, DIXDC1, DLG1, DLG2, DLG4, DLG5,
DMAP1, DMRTC2, DMXL1, DMXL2, DNAH11, DNAH12, DNAH3, DNAH5, DNAI1, DNAI3, DNAJB11, DNAJB2, DNAJB4, DNAJC11, DNAJC16, DNAJC17, DNAJC2, DNAJC27, DNAJC27-AS1, DNAJC5B, DNASE1, DNASE2B, DNHD1, DNMBP, DNMT1,
DNPEP, DOCK4, DOCK7, DOCK7-DT, DOP1B, DPH3, DPH5, DPH7, DPP9, DRAP1, DRC8, DRG2, DSCAM-AS1, DSE, DSG1-AS1, DST, DTD2, DTNA, DTX4, DUS1L, DUS2, DUS3L, DUS4L, DUSP1, DUSP10,
DUSP16, DUSP19, DUSP3, DUSP8, DUT, DVL2, DXO, DYM, DYNLL1, EAF1, EAPP, ECH1, ECT2, EDC3, EDRF1-DT, EEA1, EEF1A1, EEF1A1P23, EEF1A1P36, EEF1AKMT3, EEF2, EEFSEC, EFCAB11, EFCAB14, EFCAB7,
EFHC1, EFL1, EFNA1, EFNA5, EGF, EGILA, EGLN3, EHD4, EHF, EHHADH, EIF1, EIF1AD, EIF2AK2, EIF2AP2, EIF2B1, EIF2B5, EIF2S3, EIF3D, EIF3E, EIF3F, EIF3H, EIF3I, EIF4A2, EIF4ENIF1, EIF6,
ELAVL1, ELF2, ELF3, ELOVL5, ELOVL6, ELOVL7, ELP1, ELP5, EMC1-AS1, EMC10, EMC3, EMC8, EML1, EML6, EMSY, EMSY-DT, ENAH, ENC1, ENPP3, ENSA, ENSG00000004866, ENSG00000064489, ENSG00000115239, ENSG00000116652, ENSG00000120709,
ENSG00000124224, ENSG00000125695, ENSG00000126861, ENSG00000132204, ENSG00000133961, ENSG00000139323, ENSG00000144455, ENSG00000145075, ENSG00000146147, ENSG00000149557, ENSG00000151327, ENSG00000158169, ENSG00000159216, ENSG00000166272, ENSG00000166984, ENSG00000177337, ENSG00000178457, ENSG00000179362, ENSG00000179420, ENSG00000180385, ENSG00000182621, ENSG00000184220, ENSG00000186676, ENSG00000188223, ENSG00000188280,
ENSG00000188365, ENSG00000196295, ENSG00000197182, ENSG00000197536, ENSG00000198106, ENSG00000202260, ENSG00000203546, ENSG00000213148, ENSG00000213608, ENSG00000213904, ENSG00000214439, ENSG00000214549, ENSG00000214581, ENSG00000214900, ENSG00000215110, ENSG00000215154, ENSG00000215158, ENSG00000215492, ENSG00000215878, ENSG00000216519, ENSG00000216621, ENSG00000217643, ENSG00000218976, ENSG00000219222, ENSG00000220585,
ENSG00000223039, ENSG00000223396, ENSG00000223401, ENSG00000223473, ENSG00000223508, ENSG00000223741, ENSG00000223745, ENSG00000223797, ENSG00000224032, ENSG00000224080, ENSG00000224087, ENSG00000224128, ENSG00000224157, ENSG00000224311, ENSG00000224312, ENSG00000224579, ENSG00000224614, ENSG00000224616, ENSG00000224689, ENSG00000224896, ENSG00000224897, ENSG00000225205, ENSG00000225416, ENSG00000225442, ENSG00000225511,
ENSG00000225642, ENSG00000225728, ENSG00000225880, ENSG00000225979, ENSG00000226396, ENSG00000226412, ENSG00000226435, ENSG00000226580, ENSG00000226965, ENSG00000227036, ENSG00000227038, ENSG00000227141, ENSG00000227245, ENSG00000227291, ENSG00000227702, ENSG00000227953, ENSG00000228098, ENSG00000228236, ENSG00000228238, ENSG00000228242, ENSG00000228274, ENSG00000228327, ENSG00000228393, ENSG00000228481, ENSG00000228624,
ENSG00000228667, ENSG00000228737, ENSG00000228839, ENSG00000228917, ENSG00000229016, ENSG00000229131, ENSG00000229399, ENSG00000229447, ENSG00000229473, ENSG00000229666, ENSG00000229715, ENSG00000229766, ENSG00000230021, ENSG00000230091, ENSG00000230212, ENSG00000230593, ENSG00000231102, ENSG00000231170, ENSG00000231351, ENSG00000231770, ENSG00000231856, ENSG00000232059, ENSG00000232212, ENSG00000232855, ENSG00000233058,
ENSG00000233098, ENSG00000233143, ENSG00000233255, ENSG00000233396, ENSG00000233405, ENSG00000233516, ENSG00000233846, ENSG00000233868, ENSG00000233885, ENSG00000234041, ENSG00000234076, ENSG00000234177, ENSG00000234678, ENSG00000235214, ENSG00000235354, ENSG00000235494, ENSG00000235790, ENSG00000235810, ENSG00000235910, ENSG00000235911, ENSG00000235957, ENSG00000235993, ENSG00000236053, ENSG00000236352, ENSG00000236527,
ENSG00000236643, ENSG00000237021, ENSG00000237054, ENSG00000237138, ENSG00000237298, ENSG00000237553, ENSG00000237864, ENSG00000238246, ENSG00000239944, ENSG00000240216, ENSG00000240524, ENSG00000240751, ENSG00000241143, ENSG00000241202, ENSG00000241295, ENSG00000241411, ENSG00000241592, ENSG00000242337, ENSG00000242602, ENSG00000243024, ENSG00000243300, ENSG00000243402, ENSG00000244036, ENSG00000244300, ENSG00000244480,
ENSG00000244513, ENSG00000244541, ENSG00000245322, ENSG00000245330, ENSG00000245750, ENSG00000245904, ENSG00000245958, ENSG00000246283, ENSG00000247199, ENSG00000248121, ENSG00000248286, ENSG00000248350, ENSG00000248422, ENSG00000248740, ENSG00000248807, ENSG00000249069, ENSG00000249238, ENSG00000249352, ENSG00000249472, ENSG00000249494, ENSG00000249572, ENSG00000249673, ENSG00000249898, ENSG00000249947, ENSG00000249956,
ENSG00000250357, ENSG00000250519, ENSG00000250522, ENSG00000250600, ENSG00000250629, ENSG00000250678, ENSG00000250770, ENSG00000250771, ENSG00000250825, ENSG00000251003, ENSG00000251301, ENSG00000251309, ENSG00000251325, ENSG00000251537, ENSG00000251685, ENSG00000252787, ENSG00000253086, ENSG00000253125, ENSG00000253217, ENSG00000253320, ENSG00000253364, ENSG00000253512, ENSG00000253603, ENSG00000253669, ENSG00000254233,
ENSG00000254275, ENSG00000254456, ENSG00000254583, ENSG00000254594, ENSG00000254607, ENSG00000254854, ENSG00000254929, ENSG00000254953, ENSG00000255280, ENSG00000255331, ENSG00000255369, ENSG00000255508, ENSG00000255669, ENSG00000255819, ENSG00000256028, ENSG00000256044, ENSG00000256083, ENSG00000256164, ENSG00000256206, ENSG00000256769, ENSG00000256861, ENSG00000257052, ENSG00000257097, ENSG00000257155, ENSG00000257169,
ENSG00000257303, ENSG00000257379, ENSG00000257848, ENSG00000257906, ENSG00000258120, ENSG00000258284, ENSG00000258325, ENSG00000258384, ENSG00000258565, ENSG00000258566, ENSG00000258590, ENSG00000258650, ENSG00000258691, ENSG00000258752, ENSG00000258829, ENSG00000258924, ENSG00000259088, ENSG00000259205, ENSG00000259217, ENSG00000259288, ENSG00000259322, ENSG00000259349, ENSG00000259380, ENSG00000259404, ENSG00000259441,
ENSG00000259467, ENSG00000259477, ENSG00000259562, ENSG00000259641, ENSG00000259943, ENSG00000260156, ENSG00000260159, ENSG00000260173, ENSG00000260249, ENSG00000260404, ENSG00000260479, ENSG00000260590, ENSG00000260778, ENSG00000261215, ENSG00000261265, ENSG00000261423, ENSG00000261606, ENSG00000262097, ENSG00000262302, ENSG00000262703, ENSG00000263063, ENSG00000263312, ENSG00000263648, ENSG00000263884, ENSG00000263934,
ENSG00000264545, ENSG00000264845, ENSG00000266527, ENSG00000267002, ENSG00000267120, ENSG00000267135, ENSG00000267162, ENSG00000267265, ENSG00000267278, ENSG00000267340, ENSG00000267396, ENSG00000267452, ENSG00000267561, ENSG00000267598, ENSG00000267623, ENSG00000267653, ENSG00000268133, ENSG00000269038, ENSG00000269519, ENSG00000269921, ENSG00000270084, ENSG00000270177, ENSG00000270269, ENSG00000270562, ENSG00000270587,
ENSG00000270619, ENSG00000270761, ENSG00000270896, ENSG00000270997, ENSG00000271040, ENSG00000271853, ENSG00000272086, ENSG00000272145, ENSG00000272192, ENSG00000272269, ENSG00000272508, ENSG00000272556, ENSG00000272645, ENSG00000272693, ENSG00000272772, ENSG00000272865, ENSG00000273015, ENSG00000273018, ENSG00000273025, ENSG00000273084, ENSG00000273154, ENSG00000273269, ENSG00000273345, ENSG00000273623, ENSG00000273639,
ENSG00000273654, ENSG00000273812, ENSG00000274732, ENSG00000275294, ENSG00000275634, ENSG00000275674, ENSG00000275839, ENSG00000276185, ENSG00000276706, ENSG00000277013, ENSG00000277670, ENSG00000278004, ENSG00000278144, ENSG00000278382, ENSG00000278952, ENSG00000279002, ENSG00000279040, ENSG00000279056, ENSG00000279086, ENSG00000279166, ENSG00000279243, ENSG00000279264, ENSG00000279322, ENSG00000279378, ENSG00000279447,
ENSG00000279579, ENSG00000279629, ENSG00000279692, ENSG00000279825, ENSG00000279836, ENSG00000279850, ENSG00000279925, ENSG00000280151, ENSG00000280232, ENSG00000280311, ENSG00000280347, ENSG00000280362, ENSG00000280365, ENSG00000280453, ENSG00000280890, ENSG00000280904, ENSG00000281325, ENSG00000281446, ENSG00000281566, ENSG00000281676, ENSG00000282774, ENSG00000282995, ENSG00000283000, ENSG00000283156, ENSG00000283224,
ENSG00000283246, ENSG00000283485, ENTPD1-AS1, ENTREP1, ENY2, EOGT, EOLA1, EOLA1-DT, EPB41, EPB41L4A, EPCAM, EPCIP-AS1, EPN2, EPN3, EPRS1, EPS15, EPS8, EPS8L2, ERAL1, ERAP1, ERBB2, ERBB3, ERCC1, ERCC4, ERCC6,
ERGIC1, ERICH1, ERLIN2, ERO1A, ERP27, ERP29, ERVW-1, ESR1, ESRP1, ESRP2, ESYT1, ESYT2, ETF1, ETFDH, EVC, EVC2, EVI2B, EVPL, EXOC1, EXOC5, EXPH5, EXT1, EXTL3, EYA1, EYA2,
EYA3, EYS, F2, FAAH2, FAAP20, FABP5P3, FAF1, FAF2, FAHD2A, FAM107B, FAM110B, FAM111A, FAM111B, FAM131A, FAM135A, FAM13A, FAM170B-AS1, FAM174B, FAM177B, FAM193A, FAM204A, FAM220A, FAM222B, FAM228B, FAM3B,
FAM43A, FAM47E, FANCD2, FARP2, FAS, FASTKD5, FAT1, FBXL17, FBXO15, FBXO24, FBXO34, FBXO34-AS1, FBXO38, FBXO42, FBXO48, FBXW2, FBXW5, FDXACB1, FERMT2, FETUB, FEZ2, FEZF1, FEZF1-AS1, FFAR2, FGD4,
FGGY, FGL1, FHL1, FHL1P1, FIGNL1, FIRRM, FKBP15, FKBP1A, FLJ13224, FLNB, FLRT3, FLVCR1, FMC1, FMC1-LUC7L2, FMN2, FMO4, FN3KRP, FNDC1-IT1, FNDC3B, FOCAD-AS1, FOSB, FOSL1, FOSL2, FOXB1, FOXD3,
FOXD3-AS1, FOXN3, FOXO3, FOXP1, FOXP2, FOXRED1, FRAT1, FRG1HP, FRMD4B, FRMD6, FRMPD2, FRRS1, FSCN1, FSHB, FSTL3, FSTL4, FTO, FYRD1, G2E3, G2E3-AS1, GAB1, GABARAPL1, GABPB2, GABRB3, GADD45G,
GALC, GALK2, GALNT11, GALNT12, GALNT3, GAPDHP22, GARIN5A, GARNL3, GARS1, GAS2, GAS2L1, GAS5, GASK1B, GASK1B-AS1, GATA2, GATAD2A, GBA1, GCC1, GCC2, GDAP2, GDF15, GDF9, GDPD1, GEMIN5, GFI1B,
GFM1, GGACT, GHITM, GHRHR, GLB1L2, GLI3, GLO1, GLRX3, GLRX5, GLS, GLT8D2, GLUL, GLYATL2, GMFB, GMNN, GNAI1, GNAS, GNL1, GNL3, GOLGA3, GOLPH3, GORASP2, GPAM, GPAT3, GPATCH2L,
GPBP1, GPC5-AS1, GPCPD1, GPHN, GPM6A, GPNMB, GPRIN3, GRAMD1C, GRAMD2B, GRAMD4, GRB7, GREB1, GRHL1, GRHL2, GRHL2-DT, GRIA3, GRIN2B, GRINA, GRK6, GRPEL2, GS1-24F4.2, GSC, GSE1, GSK3B-DT, GSN
